GO term: negative regulation of stress fiber assembly
Species: Rattus norvegicus
Database: Gene Ontology annotations
Description: Any process that stops, prevents, or reduces the frequency, rate or extent of the assembly a stress fiber, a bundle of microfilaments and other proteins found in fibroblasts.
Identifier: GO:0051497
Synonyms: down-regulation of stress fiber formation
Parent terms: is a negative regulation of actin filament bundle assembly; is a regulation of stress fiber assembly
Regulates: negatively regulates stress fiber assembly
Aspect: biological process
Evidence codes: IBA biological aspect of ancestor; IDA direct assay; IEA electronic annotation; IMP mutant phenotype; ISO sequence orthology; ISS sequence or structural similarity

Genes annotated directly (8):
- Arhgap28 (Rho GTPase activating protein 28): acts upstream of or within, ISO | involved in, IBA
- Myoc (myocilin): involved in, ISS; ISO
- Oaz3 (ornithine decarboxylase antizyme 3): involved in, IDA PMID:21712390
- Ppp1r9a (protein phosphatase 1, regulatory subunit 9A): involved in, IMP PMID:12052877
- Rhpn1 (rhophilin, Rho GTPase binding protein 1): acts upstream of or within, ISO | involved in, IBA
- Rhpn2 (rhophilin, Rho GTPase binding protein 2): acts upstream of or within, ISO | involved in, IBA
- S1pr1 (sphingosine-1-phosphate receptor 1): involved in, IDA PMID:11094076
- Tacstd2 (tumor-associated calcium signal transducer 2): involved in, ISS; ISO

Genes annotated directly: involved in, ISO (14):
- Arhgef18 (Rho/Rac guanine nucleotide exchange factor 18)
- Cgnl1 (cingulin-like 1)
- Clasp1 (cytoplasmic linker associated protein 1)
- Clasp2 (cytoplasmic linker associated protein 2)
- Dlc1 (DLC1 Rho GTPase activating protein)
- F11r (F11 receptor)
- Mir138-1 (microRNA 138-1)
- Mir138-2 (microRNA 138-2)
- Mir20a (microRNA 20a)
- Mir21 (microRNA 21)
- Pfn1 (profilin 1)
- Pik3r1 (phosphoinositide-3-kinase regulatory subunit 1)
- Tjp1 (tight junction protein 1)
- Wasf2 (WASP family member 2)

Genes annotated directly: acts upstream of or within, ISO (5):
Coro2b, Frmd7, Ppfia1, Tmeff2, Tmsb15b2

Genes annotated directly: involved in, IEA; ISO (6):
Pak2 Arap1 Phldb2 Arhgap6 Inpp5k Was
